regulation of long-chain fatty acid import into cell
Homo sapiens, miEAA, miRPathDB GO Biological process mature

microRNAs (5):
hsa-miR-126-3p hsa-miR-143-3p hsa-miR-708-5p hsa-miR-155-5p hsa-miR-184
